Organism: Gallus gallus
Source: Gene Ontology annotations
Aspect: biological process
Evidence codes: IEA electronic annotation

Genes annotated directly (1):
- SHH (sonic hedgehog): involved in, IEA

Further genes annotated to more specific terms (4):
- TBX21 (T-box transcription factor 21)
- TOX (thymocyte selection associated high mobility group box)
- IRF4 (interferon regulatory factor 4)
- MTOR (mechanistic target of rapamycin)

GO term: CD4-positive or CD8-positive, alpha-beta T cell lineage commitment
The process in which an immature T cell commits to CD4-positive T cell lineage or the CD8-positive lineage of alpha-beta T cells.
Identifier: GO:0043369
Synonyms: CD4-positive or CD8-positive, alpha-beta T lymphocyte lineage commitment; CD4-positive or CD8-positive, alpha-beta T-cell lineage commitment; CD4-positive or CD8-positive, alpha-beta T-lymphocyte lineage commitment; CD4-positive/CD8-positive, alpha-beta T cell lineage commitment
Parent terms: is a T cell lineage commitment; part of positive T cell selection
Child terms with annotated genes: CD4-positive, alpha-beta T cell lineage commitment (4); CD8-positive, alpha-beta T cell lineage commitment (1)
